# negative regulation of antigen processing and presentation of peptide antigen via MHC class I

Organism: Mus musculus
Source: Gene Ontology annotations
Aspect: biological process
Evidence codes: IEA electronic annotation; ISO sequence orthology

Any process that stops, prevents, or reduces the frequency, rate, or extent of antigen processing and presentation of peptide antigen via MHC class I.

Genes annotated directly (1):
- Tapbpl (TAP binding protein-like): involved in, IEA; ISO

Further genes annotated to more specific terms (1):
Hfe

Identifier: GO:0002590
Synonyms: down regulation of antigen processing and presentation of peptide antigen via MHC class I; down-regulation of antigen processing and presentation of peptide antigen via MHC class I; downregulation of antigen processing and presentation of peptide antigen via MHC class I; negative regulation of peptide antigen processing and presentation via MHC class I
Parent terms: is a negative regulation of antigen processing and presentation of peptide antigen; is a regulation of antigen processing and presentation of peptide antigen via MHC class I
Regulates: negatively regulates antigen processing and presentation of peptide antigen via MHC class I
Child terms with annotated genes: negative regulation of antigen processing and presentation of endogenous peptide antigen via MHC class I (1)
